GO term: L-glutamate biosynthetic process
Species: Homo sapiens
Database: Gene Ontology annotations
Description: The chemical reactions and pathways resulting in the formation of L-glutamate, the L enantiomer anion of 2-aminopentanedioic acid.
Identifier: GO:0097054
Synonyms: L-glutamate anabolism; L-glutamate biosynthesis; L-glutamate formation; L-glutamate synthesis
Parent terms: is a glutamate metabolic process; is a glutamate family amino acid biosynthetic process; is a dicarboxylic acid biosynthetic process
Aspect: biological process
Evidence codes: IDA direct assay; IEA electronic annotation; TAS traceable author statement

Genes annotated directly (6):
- GOT1 (glutamic-oxaloacetic transaminase 1): involved in, IEA
- FOLH1 (folate hydrolase 1): involved in, IDA (causally upstream of positive regulation of glutamate receptor signaling pathway) PMID:17241121; IEA
- GLS (glutaminase): involved in, TAS PMID:21757002; IDA PMID:22049910; IEA
- FOLH1B (folate hydrolase 1B (pseudogene)): involved in, IDA (causally upstream of positive regulation of glutamate receptor signaling pathway) PMID:17241121; IEA
- GLUD1 (glutamate dehydrogenase 1): involved in, IDA PMID:11032875; IEA
- GLUD2 (glutamate dehydrogenase 2): involved in, IDA PMID:11032875; IEA
